Organism: Danio rerio
Source: Gene Ontology annotations
Aspect: molecular function
Evidence codes: IEA electronic annotation

Genes annotated directly (1):
- nedd4l (NEDD4 like E3 ubiquitin protein ligase): enables, IEA

GO term: sodium channel inhibitor activity
Binds to and stops, prevents, or reduces the activity of a sodium channel.
Identifier: GO:0019871
Parent terms: is a ion channel inhibitor activity; is a sodium channel regulator activity
